Gene set: intracellular organelle (part 1 of 4)
Species: Homo sapiens
Database: Harmonizome dataset LOCATE Predicted Protein Localization Annotations
Description: Organized structure of distinctive morphology and function, occurring within the cell. Includes the nucleus, mitochondria, plastids, vacuoles, vesicles, ribosomes and the cytoskeleton. Excludes the plasma membrane. (Gene Ontology, GO_0043229)
Link: http://locate.imb.uq.edu.au/searchpages/HumanGO:0043229.shtml
Set type: cellular component
Association: protein-cellular component associations by sequence similarity to localization sequences
Measurement: association by computational motif search

Genes (10868):
RPS4Y2, LBX1, RPS2P12, PCLO, SNAP47, MYO16, KLF15, PTPRF, LOC643554, RIC1, SLC25A43, COXFA4L2, PIBF1, IGSF9, DNAJC8, CYP2D6, PRAMEF19, MYCNOS, BANF1, FLJ38576, DDC, CEP44, PML, IRX1, LRRC10,
MYEOV, PANX2, DNLZ, PPP1R13L, CCDC60, EIF4E1B, NCLN, RPL23AP37, MLXIPL, G6PC2, PLEKHO1, MAFB, NAP1L1, LMTK2, HAND2, HIPK1, RPS6, PTPRC, HHIPL1, DCANP1, LOC284009, SEZ6, SERPIND1, C22orf42, PDCD1LG2,
FAM171B, GOLGB1, PRMT3, PWP2, MRPS9, SLC49A3, NDUFV1, MYO15B, SMPD4, MEOX1, LOC644277, CDK19, NUCB1, SCML1, CUL4A, ARHGAP31, EDRF1, IQCE, PUS3, MMP13, LORICRIN, CMAS, SHQ1, RBAKDN, COQ10B,
LOC645139, CCDC69, NEU1, GCFC2, APOBEC3F, ADRA2C, INSYN1, SDHAF3, RAD50, SCARB2, DDX43, PKP4, PDHX, PLCL1, ABCC5, RAPGEF6, CREB3L4, NSA2, SLC15A3, DUSP7, RPL36P5, AJAP1, PADI4, SMARCE1, GTF2E1,
CEP43, ATF2, RPGRIP1, DUXAP9, NEURL4, POLM, ATXN10, ACTB, CDC26, RPS29P3, SLC9A1, PGAM5, MRPS16, MAPK3, HOXC13, C1orf54, MTERF1, DPYSL5, HYAL3, KLF5, OPRPN, NDUFV3, BAD, HSPB7, CT45A5,
SCNM1, ETV3, C1orf35, FAM209A, HLA-E, CPT1C, SERHL, DUX1, SNX6, AHDC1, KBTBD11, NADK, CLRN2, MCL1, FAM168B, ITGAX, ANXA13, NIPAL3, NXPE1, CASC3, MYLK3, EIF4B, NKTR, CYP11B2, HIGD1B,
SPG11, MON1B, PLOD3, NEK11, DZANK1, NEIL2, HOXB9, DSCR8, MTOR, ABCA7, KIR3DX1, RPL29P32, LOC644422, CHL1, PHIP, PTGER4P2-CDK2AP2P2, FBXO28, EDDM3A, SMARCAL1, C16orf96, FCRL3, COG8, AMY2B, RPP25, INTS8,
ARSJ, PCDHB16, GCSAML, MRPL46, LOC730668, CHD4, CEP19, KCTD17, EMX1, FAM151A, PRKDC, CAST, PIM1, LYSMD3, SGSM1, PAWR, QSOX2, GAS2L1, WASHC2A, PLEKHD1, CYP26A1, PSIP1, ATAD2, MC1R, PMEPA1,
DHRS4L2, E2F6, KLC1, SH3KBP1, LOC642669, SIX2, DNPEP, FIG4, CIPC, OLIG1, SPATS2L, RFPL3, RAD51, HNF1B, CDC6, FIP1L1, PLCB3, LOC646071, MGME1, MAVS, ANKS4B, DGKD, BSX, MYPN, SNAPC2,
RNF215, MED26, RFX7, CFAP91, AMZ2, SH2D4B, PLA2G4F, ISCU, PGAP2, HES4, INO80, DCAF10, LOC51145, SLC25A13, BORCS7, PNCK, KRT18P48, FBXO4, AGR3, SORT1, HLTF, C3, GSTZ1, PPM1M, BEST3,
DGCR8, ATN1, CACNB4, AXL, BORCS6, PMVK, PLET1, RSPO4, LOC644727, HYI, DET1, ARHGEF34P, SPATA16, CRAT, ARHGAP32, FCGR3B, PPOX, SLN, EPHX1, CRIP3, PHLDA1, PPP1R36, DNAI7, NFKB2, RAP1GAP,
OTUD3, RBM47, MYG1, GSDME, C8orf33, MAMDC2, CBX5, RIOK2, HSD3B2, LINC01118, CSRNP1, RPS28P3, EXPH5, MAPK7, KIF2C, AMOTL2, HIF1AN, MCMDC2, GOLGA8K, LYPD3, LINC01116, ETV1, ETV4, DOT1L, IKZF2,
KMT2E, GCOM1, PRAMEF9, DYRK1B, GPR180, KRT15, CTNNBIP1, H1-9P, BPY2B, ADAMTS13, RUSC1-AS1, C3orf70, MAGED4, ENKD1, GALNT5, LMX1A, FAM194C, PCBP3, RALY, C11orf21, ARFRP1, L3MBTL1, HMHB1, NPCDR1, RAG2,
CCPG1, EPC2, MUC16, LINC01011, ARRDC5, RRAS, ARHGAP21, BOLA2, LINC00898, NAPRT, AGAP4, KRT7, MCEE, CA6, MYH11, COQ9, FAM131C, PTRH1, DIAPH1, ARL13B, CAMTA1, PRKD1, NCOA3, CARNS1, RLN3,
EPHB2, PTER, MAPKAP1, CIAO3, CD209, LARP1, EMC4, SEMA4B, RGS9BP, CEP89, JAZF1, ABT1, CYYR1, LOC402715, PFN1P6, LOC644058, GALNT10, FJX1, SAPCD1, ANKRD18B, ETFBKMT, RELL2, NUP210, GHRHR, SORCS2,
KIAA1217, NTRK2, PPP1R12B, BLTP2, SMCO4, AMIGO1, NAGLU, SIX4, ERCC6L2-AS1, DNAAF9, LRRC74A, FRMD3, CSNK2A3, MARVELD3, SETD9, SKOR2, CYP11A1, AGA, CCDC47, FYB1, REST, GUK1, MAGEF1, CREBL2, PTPDC1,
RRP7A, EFS, FAM47C, BET1, CEP170, RGS14, CABP1, ERCC6L2, MN1, ESRRB, PEX6, SEMA3B, FAM223A, PGA5, RNF39, KAT5, MUC15, PPA2, EVI5, MAPK8IP3, DCAF8, RCOR3, REV3L, NCKAP1L, NIFK,
PSORS1C2, ANKLE1, GNPAT, LOC440386, HAS3, MYF5, CENPA, SELENOK, RPP40, HOMER3, ALDH8A1, PRKCZ, NTNG1, KIR3DS1, ORC6, KIFC3, DACT2, PCNX1, FAXC, CYP4A22, NOLC1, LOC441052, BIRC7, ACOT1, AIM2,
ASAP1, PRDX4, RBM12, SMIM10, MRPS27, GLIDR, RBM6, PPP1R3F, LOC643438, EBF3, SCRN2, SLC35D3, HMGB2, EPDR1, RPL32P16, SHISA3, ARHGEF15, SPATA6L, STPG3, LRRC36, LSM3, RIGI, OLFM1, MED17, SLC36A2,
PNLDC1, GNG11, MEF2D, COL27A1, COX20, REXO1L5P, BCL3, PPP1R11, LOC388436, R3HDM2, PEX11A, REL, PLEKHG1, DHCR7, NDUFB8, CNTN3, CREBZF, ELK4, NUCKS1, NAP1L3, AHNAK, ARHGAP28, HS6ST2, ISCA1P1, IFT25,
C1orf122, MPC1L, SCX, BASP1P1, PACRG, PDP2, SPATA2L, DOCK10, DOK5, DUSP28, LOC642648, NATD1, CD244, CYP4F2, DHX38, FASTKD1, RNF38, SLC24A4, RABEPK, SMAD7, SPATA20, EIF4A1, ARMCX4, NRP2, SNRPB2,
FAM90A23, PSPHP1, LRCH1, PRR34, PYGM, FCGR2C, COX11, ID2, INTS5, FEM1A, PMEL, SEC24B, OSBPL6, RPRD1A, LOC284395, AGAP6, RRN3, FTO, ATP2C2, USF3, DAAM1, NRP1, CYP4V2, RHCE, POU6F2,
CSAD, FRS3, CCDC138, NDUFA11, OSTN, ANXA6, SHROOM3, IRF6, CTSV, GOLGA6L10, MRPS10, PLTP, NOP2, H4C1, ARHGDIG, CRK, KLHDC10, CEP164, SMIM17, BTBD10, CFAP99, POLD3, CFAP144P1, PPP1R2C, ALDOA,
GXYLT1, OTULIN, CCDC169, H2AC14, CTBS, LSM1, EDEM2, HIP1, IFRD2, ASPN, ASMT, SOX13, DAW1, GATAD1, CDH1, MRPL28, IGHM, MRPL27, DNM3, CA5B, GNB1, PORCN, CMAHP, MAGEA5P, LSM2,
SPATA31A6, FAM47B, MANEA, MPZL1, LINC01138, PLEKHA3, OGFOD2, PTPRN2, CELF5, SETD3, ARL16, PRCP, NUP214, BOP1, RALGPS1, BAIAP2L2, MTFR2, SLC2A13, PCF11, CCT6A2P, GSAP, PDXDC2P-NPIPB14P, MTMR10, CGB1, DNAH8,
RGS19, NUDC, RUBCN, LPGAT1, DHH, CACTIN, ABHD16A, SLC25A26, GPANK1, HSFY1, MRPL21, SLC23A3, DLG1, NR1I3, HORMAD2, FTSJ3, BCORP1, CDK11B, POU1F1, GBA3, FLJ40039, ID3, AQP10, CAMKMT, LOC642574,
DEFB104A, KIF15, PTPRN, TRAPPC14, GTF2IRD2B, SNAP25, MYC, CNTNAP5, NTRK1, BBS5, COX5A, EAF1, SH2B3, NUDT2, FGGY, CYP27B1, CGREF1, SEL1L3, FAM90A1, MED21, CARS2, SERHL2, C1orf116, NRSN1, RDH11,
KDM4D, POLG, P3H2, ENPP4, C2CD2L, NPC1, CD48, LOC649201, CIC, PLCXD2, RMDN2, MSRB2, NRGN, LRPAP1, IWS1, DNAJC19, EIF5A, SMIM21, FOXN2, H2BC3, ISY1-RAB43, INTS6, DNAJC30, LOC127011, LMAN2L,
RUSF1, ECHS1, CTSW, SBSN, DUX4L4, COX7A2, POLR3E, NCF1, LASP1, BTN1A1, ARHGEF10, GCNT2, MAF, OXTR, GLCCI1, COP1P1, NAAA, RECQL5, C8orf34, LANCL3, PIDD1, HAO2, CD22, ORAI1, DACT1,
NRG2, CAPN8, PRDM6, LRRC27, ARVCF, EP400, FITM2, MPV17L, MED29, DHX35, SERPINA7, LINC01242, RASL10A, MAP6, AMD1, CCT8L1P, FBXW2, NRARP, GARNL3, GNG12, APOL4, MAGEB6, LACTB2, RSPRY1, H4C7,
LOC402634, ARSD, MAGEB4, MYOZ1, SCRT1, LIPN, RHPN1, MINDY4, SIGLEC11, PSMA3, EARS2, NRL, CHD2, GSDMA, LSG1, ADGRB1, ACP6, CCNB1, CES1, MEF2A, MXI1, MKRN2, DAP, FAM9B, PRORP,
POLR1C, DENND2A, HHATL, NAA16, GPR158, ARHGAP33, ATAT1, LRRC37A5P, ELMO3, GALNT1, HFE, FBRSL1, SFXN4, KIF1A, HADHA, COX14, HAND2-AS1, GMIP, MBOAT4, AFF3, CDH9, DTX3L, PLEKHG7, ANXA4, ONECUT1,
HSD11B1L, CAPS, POM121L3P, LSM4, PDLIM4, SIGMAR1, CENPBD2P, DNAI1, ATP1A2, NUP54, KRT18P36, ARFGEF3, DDX50, FANCE, NKAPD1, AS3MT, KNL1, DMRTA2, ARL5B, KLF17, FSD1, CYB5R2, RREB1, HNRNPC, G3BP1,
FILIP1L, FAM227B, CCDC85C, ANXA8, GNS, CT45A3, MYH9, RTN4RL1, FDCSP, RPL18AP6, PRR14, FLJ20518, KIF25, RESP18, SDK1, SAP30L, COG5, COX17, SHROOM1, COX6B2, IGSF21, EHBP1, ARAP2, TMEM94, PRXL2A,
PANK1, PPTC7, PDRG1, NUTM2G, ALDH4A1, MPRIP, CCNO, DKFZP434E1119, LRRIQ3, SH3RF2, MAEL, CNTN5, C10orf62, OSBP2, PPP1R18, HIBADH, GIMAP6, PPP6C, CORO6, FAM120AOS, OR7E85P, CCNL2, MAD2L1BP, OFD1, SHISA4,
MSL2, GOLGA5, KLK9, CXorf38, SETMAR, NCOA1, LOC284023, POLR3H, HMGN5, RSBN1L, RBMY1F, SLC25A4, CRYAB, RXRB, PYCR3, DDI2, SLC33A1, RPL14, C12orf76, TMEM51-AS2, EME2, QPRT, PAX5, CD24P4, KDM2B,
NACA2, LOC643339, RNF31, C4orf54, PPARD, CDC37P2, LOC283683, CBLC, LRTM3, EIF3CL, RCBTB1, NCOR1, SNRNP35, FAM90A6P, MCPH1, SLC25A11, HCG27, LAMA1, RNLS, PIH1D2, HDDC3, C16orf86, RNF8, DOCK9, NUP62CL,
IL4R, KIAA1143, HTR3E, C19orf12, SLC67A1, SAFB, RNF10, ERLIN1, H1-6, EOLA2, MTIF3, HNRNPA1L3, TAFA4, KCNAB2, CNOT9, IL21R, MRPL53, DGKH, SNRPC, PMPCB, SERPINB6, FLJ43681, ERICH6B, LGI4, SPAG8,
LOC644006, BTNL8, RPL36, B4GALT4, MARCHF2, FTH1P19, SNF8, MYH7, AKAP1, CDCA4, FEV, DLC1, KIRREL1, PALLD, GPRASP2, NYAP1, LOC643675, C17orf78, SOX3, NXT2, ATP5MG, SGCE, KIAA1614, BBS9, HMGN3,
SOD2, MROH1, MINDY3, IQCF1, POLE3, QTRT1, LINC00907, CLPTM1, LINC00174, ANP32CP, SIDT1, ONECUT2, C11orf65, PHF13, AVEN, DDX4, KLF10, LRRC8B, CBX3P2, HASPIN, GAL3ST2, FZR1, RRAGA, CSRNP3, FCN1,
PTPRK, IFT38, PKD1L2, MEF2B, GRAPL, ADM2, EID2, P4HA1, NXF3, COL19A1, NOMO3, CHST8, SIT1, KCTD11, RPE, AKAP11, DDX23, FOXL2, CKAP2L, DCTN1, CHD7, ESCO1, SPATC1L, RARRES2, POTEC,
RANBP17, ETV2, C1orf115, COL2A1, HDAC5, RPL12P8, SETD1B, ARHGEF10L, HJURP, MPV17L2, CUTA, CYB5R4, AKIRIN1, MMAB, PARP9, ABCB10, LOC646862, POMZP3, SDHD, MRPS18B, BCL6B, DUX4L1, RAB11B, SCARB1, RNF138,
RAD51B, DOLPP1, RPL23AP64, NR1H3, CBLL1, PLK3, RBM44, SETBP1, NOVA1, GLYATL1, BRAT1, LOC646484, ACSS2, RCL1, GSTA1, PCMTD2, CIBAR1-DT, CD6, PTGS1, SLIT2, HCG9, H2AB2, PRPF18, GRIK1, CSDE1,
GLA, EEF1D, CCDC81, NHEJ1, ANK3, SAA4, SERPINB13, PTPN18, NDEL1, RTEL1, DNAJC10, GIN1, ITPR2, PGM3, CNTLN, CARF, ANKRD62, PRLH, HLA-J, FOXA2, SAMD4B, MED31, EIF4G1, LSM8, FRS2,
TASOR2, SIRPG, LRRC75A, INO80E, SMARCD3, GNG3, IER3, NOTCH3, PRP4K, PARS2, PLCH1, MSMO1, NOL7, MITD1, ELK3, CHD3, CDYL, PEAK1, GRID2, SLC39A10, AGAP3, DCAF4, FBXW4, FBXW5, RAB36,
PTCHD4, ACYP1, COX6A1, MAN1A1, FAM170A, AARD, KLF12, HEATR5B, LOC647275, FAM81A, NKX6-3, KIF6, RPL17, BAIAP2L1, SNRPD2P1, NEUROD6, CFAP97D1, PSG5, CSHL1, GH1, IDS, MECOM, ADNP2, LOC649330, NOS1,
FAM201B, KLHDC9, ADAMTS1, AKR1C6P, MEOX2, CYP2U1, EFHD2, ACBD7, IRF2BPL, SIGLEC1, DAG1, PDIA5, FCGR3A, ACOT13, GPT2, COL16A1, H1-8, NOC3L, KIF24, HIPK3, NPEPL1, ADCK1, EME1, ASB18, BTBD9,
BTN3A2, NTAN1, COL4A5, DCPS, CRLF2, CHST3, FLJ32790, POLR3B, INTS3, GLI1, NR2F2, DNAJC6, CHTF8, POLR2K, LIPA, GIGYF2, SPATA24, MDFIC, FLVCR2, SIAE, LIX1L, KIFAP3, PTGDS, RAB4A, HOXC4,
C1orf52, CIMAP1A, SCHIP1, PLCB4, RPH3AL, LOC653160, MKNK1, PABPC4, DMRTB1, SLC66A2, FAAH, CACNA2D1, CDC23, RC3H2, SERBP1, RIDA, EXOC7, CLK4, RPS8P10, CENPBD1P, KIF13B, ABCB7, ESYT2, ACE, CRELD2,
PRSS33, BBS2, CYP2AB1P, MBIP, CDKN1C, CRYBB2, C22orf23, PSMD12, FAM170B, LILRA1, HSP90B1, CUEDC1, PIR, IGDCC3, GATA4, AGAP2, PER1, DAZAP2, SOX30, ATG4A, PRR7, GDPGP1, PBRM1, CERCAM, PROCR,
GRIN1, NEFM, PRDM11, HEATR4, RAB7A, AGT, AUP1, RASSF1, ASCC3, CEP57L1P1, DNAJC4, HMGN2P25, GOLGA6D, RORA, ABHD14A, SEMA6B, HSPD1, CEACAM3, HERC6, ATF3, RAB1B, RHOT2, DHX36, NOL6, POU4F1,
CRYBG2, LEMD2, MAP3K7, PEX39, SNX18, PHF20L1, SLC30A4, NSFL1C, RSRC2, MEN1, C1QTNF3, RFT1, GGA1, HS3ST6, SLIT1, NINL, GML, MCIDAS, CLK3P1, FOLH1, LOC647654, CEP131, NUBPL, NTN4, CDH3,
CTBP2, GPR75-ASB3, ZC3H11D, DNAJB5, C2CD3, PIGO, ABHD17C, RNF103, MPHOSPH8, DSG2, FAM171A1, LRPPRC, ZNG1C, SMC1B, KIF21A, SLC35B3, MAT1A, AAMDC, SLAMF9, SIPA1L2, C20orf202, CATSPER1, ASCL1, ATP6V1A, DNER,
MGAT5, ABCF3, SCN9A, BRWD1, SHF, FBXW9, NAGS, CC2D1B, RHBDL3, SPC24, FOXH1, RCN2, OSBPL7, ACAT1, MFN2, PPP1R10, ENPP5, PARD3B, MYBL1, PLPPR4, DCLK3, LRR1, FAM220BP, NUDT21, NIPSNAP3A,
FOXB2, GPATCH2L, CCDC28B, BFSP1, MAGEA10, HLA-DQB2, PRDM9, PCNX3, SLC51A, HSD17B8, CFAP44, CCDC51, ATP10A, SOWAHB, ANKS3, CASZ1, FAM90A16, LOC401317, NHERF1, RGMB-AS1, ERICH1, SCGB3A1, CCDC134, ZNG1A, JCAD,
CENPVL2, SCP2, TOP6BL, ARHGAP22, ERBIN, LRRC41, NUCLEOLIN, KIF3B, FECH, RELCH, PLCB1, DENND1C, SCML2, KCNK7, TNFRSF10A-DT, LINC01501, AP3B1, ARMC12, CMA1, LMCD1, NHSL2, GPIHBP1, ANKRD11, GPAT4, RP1,
BTN3A3, NOP9, NPTX1, SEMA6A, CCDC15, KCNT1, NAA25, ORC1, CCNL1, SFTPA2, MIB2, SMARCAD1, NMU, LOC642929, SLC39A8, FAM229B, GLDC, CPD, C6orf136, NT5C1B-RDH14, SPG21, CLU, RGS3, HIGD1A, NCKIPSD,
CR1, ARF2P, LOC643496, NEU4, FOXN3-AS1, LOC643085, LINC01521, EIF2AK4, RASGRP1, PRMT6, NR6A1, AFG2B, GMEB2, CENPU, SLC35E3, GUSB, MTMR1, FEM1C, RPS27L, HES6, HVCN1, DDIAS, CREB3L2, HORMAD1, FAM221A,
FBXO44, CCDC150, GRAP2, FBXL22, GPAT2, KRT84, LOC642852, MROH3P, PRR15, MAZ, RELB, PHF24, MAP1B, RNF40, CTNND2, IL16, CEP41, FITM1, DEAF1, RPF2, GSC, GAREM1, EEA1, RPS8P4, DSCR4,
CLDN17, DLAT, NABP1, RTN1, LIN9, PARP11, MSH2, PHOX2A, SMIM13, FUBP1, RHEBL1, DDX51, CMTM1, NPTX2, OGFRL1, RASD2, FAM90A20, NUDT16L1, LINC02860, NR2C2AP, CHCHD1, PIK3CA, PPAN, ADAM11, SGK1,
KRT42P, CNTD1, ADAM12, BSPRY, PEX5L, MIA3, CWF19L1, GTPBP10, PDXDC1, ANK2, SLC30A8, SLC25A34, RPS10P29, DBF4B, LONRF1, H2AC8, COL9A1, HDGF, FIZ1, PRKACG, CIMAP3, PABPC1L2A, C3orf62, PNKD, ATP5PD,
POMGNT2, MUC4, PABPC1P13, SLA2, RAB9B, FLJ32154, PRRC2A, HYAL2, HIF1A, CCDC74A, CD14, BRD3, ANKS1A, COG6, LINC01260, HDX, ESRP2, ECHDC1, CORO2A, ANKRD17, DMWD, ACOT4, ASPSCR1, FAM90A27P, ARHGAP11A,
GGT7, CKLF, ITGAD, AOPEP, SGIP1, SORCS1, FARS2, FAM43A, HLX, RCHY1, RPL37P6, BRPF3, AGTRAP, MAP3K4, RFX6, SEC14L5, LOC643201, CPTP, ZNF407-AS1, CSNK2A1, SPANXN4, CSAG1, CSTPP1, HOXD13, MYDGF,
CREM, GDAP2, NLRP7, SPESP1, C6orf62, SNAPIN, DCLK2, RNF167, MIMS1, C19orf25, AQP7P2, HLA-DRB3, CATSPER2P1, FKBP2, PDK4, ASPRV1, LILRA3, BANP, FAM218A, PKNOX1, LRRC28, PLD4, NR2E1, SNX30, ALDH3A2,
DBNDD1, GOLGA8T, ASNS, EEF1AKMT1, INTS4, BHLHE41, SON, SPATA31F2P, FBXO21, NKX2-1, PCDHGC5, MORN1, CYP2C19, COX8A, CGGBP1, CYP4A11, NUDT11, DDX11L2, GCLM, ANKS6, RHEX, ANKRD29, ILDR2, ECI1, FAM3D,
PCSK1N, KIF3C, CASP12, HOXA2, ICE2P2, NSUN5P2, SAT2, ATP5MC3, BRD9, C10orf67, GCSAM, ARSI, PKLR, RABGGTA, FAM90A7, SMG8, DNAJC13, PRCC, MAP1A, LARP7, CBR1, PPARGC1B, ALPK1, ALS2, ABCB11,
KCTD5, PLCH2, ILKAP, LOC645752, KCTD4, RNF207, EXOC3L1, MACROH2A1, ANKS1B, RPL23AP14, HBP1, BAG3, LRRC37A3, SFT2D3, MTUS1, FNBP4, SLC26A5, OTOS, SERPINA2, HUNK, SLC30A6, JUN, PEX13, RRP12, KALRN,
FCAMR, FAIM, LINC01446, GOLGA8B, DHX33, SH3RF1, EGFLAM, SOBP, HEPACAM, EPS15L1, ANKRD36B, NKX2-3, OSER1, SMARCD2, LCP2, CCNY, DLST, IFIT2, NAPG, HOXA6, SDHAF4, LOC644893, LOC441081, H2BC13, IGLL1,
RGL4, ATP6AP1, PARP1, LYSMD1, PDPR, CYTOR, FHL3, AQP9, RPS20, LOC283804, KRT18P8, ABCA5, WASHC4, CEP295, HDDC2, GINS3, FAM153A, CREB3L3, LOC388210, RNF183, PRELID1, LOC283440, HYOU1, SMUG1, SLC71A2,
CDCA3, C10orf71, GFI1, PTMA, ANKRD30B, FUBP3, ABCA6, MAP4K4, COL4A2, PRMT5, SMYD3, ACTC1, KCNJ5-AS1, PRRC2B, GPM6A, PSMB9, TMT1A, MSANTD4, ASAP1-IT1, PRPF40A, ALKBH5, GLS, MRPL39, LINC-PINT, ATP2B1-AS1,
COPG2, MLANA, CDKN2B, NPRL3, MINK1, SLC26A1, AGAP9, LOC645434, AGPAT4, IMPDH1, CRYAA, PHETA1, PMS2P3, DTNBP1, SOCS5P5, PRRX2, NTM, FGFR1, ARHGEF39, LCMT2, CEP112, SALL4P7, DLD, DNM1L, ANKRD6,
NKX2-6, ECT2, HABP4, ADAMTS6, BPTF, KDM5C, AIPL1, NSDHL, SHOX, SLC44A3, ATRN, EIF2A, RALYL, PCLAF, LAMC3, KLHL18, IBA57-DT, RPL35P5, SEPTIN4, KRTAP4-11, COG7, EN2, CD1D, MUC1, LHX9,
CHAC2, IKZF3, DHRS13, SLC39A2, ATP10B, GTF2I, FAM90A4P, ALK, MRO, MRE11, SNPH, ARF5, KLHL30, PIMREG, ARHGAP11B, LOC646179, LINC00200, HEATR1, AIFM1, PTOV1, SLC1A7, NOTCH4, C1orf105, CNTN2, FLJ45482,
IPCEF1, IFT80, LRRC63, GNA15, KYAT3, ANXA11, POLQ, CDRT15L2, NGDN, FAM43B, ANKRD42, AHSP, NBR2, CDCA2, PAPPA2, PTCH2, SGPL1, CRIP2, HNRNPK, KMT2B, ARF6, PARP2, METTL25, NR1I2, MAPK15,
CES2, LOC402269, SERF2, PDK3, LOC646652, PSORS1C1, GPSM1, GCM2, MMP16, CCDC162P, NKAPL, MYH2, HCFC2, LOC649305, LINC01235, IL10RA, LARP1BP3, ACSL1, SAXO6, SIN3A, RANBP3L, ANAPC16, GGH, RSRC1, LOC102724488,
MATCAP2, NADK2, CDR1, SLC39A7, KCTD16, EBF4, PIH1D1, GNG7, DMGDH, BNIP3, LARGE1, LOC643896, LIMK1, SCN4A, CRYGB, BHLHE23, PPIP5K1, GOLGA8M, RAB3GAP2, PAQR6, ABHD4, DND1, LOC642969, LOC643630, LEPROTL1,
IARS1, RPL37A, FICD, SLC5A9, FBXO3, ALPG, PDE4D, RPL19, C18orf32, ACSM4, HMGB1P1, PIGF, PLEKHA8, CDHR3, LDB2, SEPTIN10, NFE2L3, PKHD1L1, NAT1, MTERF2, PDZD7, SMPDL3A, CEACAM1, RUBCNL, INSL5,
FLYWCH1, MIR3667HG, FIBCD1, MCF2L2, KBTBD7, MKX, RPL13, LOC400768, HCP5, HSDL2, NUAK1, DHRS11, ARHGEF12, GCNT1, PNN, RAD23B, C5orf47, DGCR6, SNX12, NLGN3, CYP46A1, ATP5F1D, CRYL1, GPAA1, GIT1,
SACK1B, LRG1, APRT, SLC35G2, QTRT2, SOX6, SACK1A, SLC25A15, AIRIM, LOC646674, SLX4IP, RAD9A, CD2, NUP58, GEMIN7, NID2, PLOD1, CFAP100, RNPEPL1, ACOXL, CSNK1E, SETDB2, EXOSC6, NRAP, POLE,
MVB12B, GSTA5, SLC26A3, PIK3IP1, PRM1, SOS1, FETUB, AGBL5, FBL, AK5, RTF1, CARMIL1, LRRD1, MYO18B, AP2S1, ACAD11, ABCA12, MTMR9, ARL5C, HOXA7, NRF1, ATP8B4, NR1H2, JPT2, GALNT18,
RPL29P33, NGRN, SPINDOC, DIRAS3, LOC202181, ICMT, CA7, NOS2, RPL7, OPALIN, ARHGEF4, RPUSD1, LNP1, RPS29, LENG9, EXTL3, ARPC4, OPHN1, CHPF, COL5A1, KCNJ4, DCX, PRIM1, LATS2, PSMB3,
KRT12, SF3B1, SMAD5, SLC38A5, GLE1, MOCS2, SBNO2, ACAT2, METTL25B, RFPL4A, CCDC159, PRDX3, G3BP2, SLC35A3, NFS1, PPP6R3, SERTAD1, DAP3, RASSF10, GCN1, SPAST, CCDC149, GPS2, FAM135A, GGT2P,
ARSL, KMO, PFN4, MRPL50, ARL14EPL, DSC1, LDHD, DSN1, PRUNE1, SLC25A44, LDLRAD4, DNAJC2, PTCD1, LAMTOR4, JAKMIP1, BEX2, SIX5, CLRN3, LOC653380, LOC644656, TCIM, FOXA3, PMS2P1, PYGB, NFYC,
PHF8, PXMP2, CCDC54, RTL9, ANO5, LOC389405, NSUN4, LRRN1, OSCAR, ELF2, PYGL, PHOSPHO1, GAR1, RPL8, ATIC, ALG3, ACAD8, POLR2J3, SPAG9, ABCA2, LUC7L, CYP27C1, KIF12, PRPF38B, RIMBP3B,
CDH17, SHANK2-AS3, HAUS7, YJU2, GOLGA3, DHX9, SLC7A6OS, AKAP17A, NPDC1, DDO, DPP10, CFAP46, LOC389033, C11orf97, PEX14, ATP9B, MYSM1, C2orf15, COLGALT2, ARHGAP40, FAM124A, GADD45GIP1, AFAP1L1, RPS23, HOXB2,
SFN, DCTN4, PPDPF, EXOSC4, AR, FCRL6, CENPO, AFF1, DEFB135, FAM225B, ATP5MF, OTUB1, HMOX1, NTM-AS1, HNRNPA1P60, PEX7, SHB, EGR4, CASR, REREP3, BMF, KIAA1210, LOC729458, SMAP2, RUMY2,
TMEM121B, PRKX, ROCK2, PNPLA10P, C1ORF134, FOCAD, SIGLEC5, P4HA2, MS4A1, GLTP, BOD1L1, HAS2, GREP1, CD81, NUDT4, MRPS12, FAM161A, CCNYL1, RPL18AP16, C4orf46, SH3BP5, CPN1, SND1, PPIC, HOXD11,
FAM184A, FOXP2, CLCA2, BEND7, LOC401703, PDLIM5, ANKRD27, LINC02167, SLC71A3P, MAPK8IP2, ABL1, MED4, RGS20, RPL13AP20, SLAMF8, RNF175, FAM174B, MPC2, CTTNBP2NL, BNIP1, HSPA13, CAPN3, ABCA3, NXF2, MFSD2B,
EIF4G3, PFKM, NRXN1, APP, MYH4, LOC440910, CNST, PRDM10-DT, GNAS, ARG2, SLC24A1, HSD17B3, SH2B1, BCAS3, FRMD5, SARM1, MYOM3, GLYAT, CD180, LZTS1, RASA4, LOC644383, HNRNPA0, NANOG, CACYBP,
IRF9, LOC285697, LOC728819, IL17RA, BCL6, CHST11, RPL17P6, DUT, KANK3, ACSM6, MCTP1, EHF, COBL, GTF2E2, PBX2, RAPH1, ADCY1, NME2, MPDZ, ENAH, CDHR5, SIPA1, MAGEB1, CRTC1, CCAR1,
HIKESHI, NLRP11, SDF2, SGO1, SEC61A1, METTL2A, RGS10, MAN1A2, IRAG2, AP5Z1, COMMD7, PDIA4, SERPINB1, DIMT1, APTX, BCL9L, PCDHGA12, AGPAT3, MAP1LC3A, CPOX, REXO4, DPF1, CR1L, S100A2, SCNN1D,
RLIM, PPCS, DNHD1, SF3B3, CREB5, DPP3, HS3ST1, IL22, LSM12P1, FOXD4L1, KRT6B, CYP2B7P, CNOT11, PCYT1B, CDK18, B4GALT1, SGCA, LRRC71, MYO3B, SLF1, SLC17A2, CNIH1, RBMXL3, RUNX1, CDH6,
COX15, ROBO2, DUSP5P1, RB1CC1, MEX3B, HIP1R, TEX56P, ANKRD34A, BRSK1, ITPKB, LINC02872, DTNA, CHMP3, CERS3, PSMD14, RNF5, CNOT7, INPPL1, SALL4, SLC25A3, SOX14, ZSWIM9, MPG, LRRCC1, SLC12A6,
GBP3, DEFB114, MRPS15, LOC339529, PCDHGB1, MT-CO3, PTCD2, RBL2, GK, DMTN, SMAGP, NSD1, CYRIB, SKP2, RAB3IP, LOC442465, CSNK1G2, RBM4B, TAMALIN, NPFF, ANKRD20A18P, IVL, NUDT3, NKX6-2, LOC643486,
DENND6A, OCSTAMP, ATG5, DRAP1, ARF3, C20orf144, NLRP13, C6orf89, ISCA2, PDSS2, MED8, MOP-1, NKIRAS1, SIRT2, GSTA4, LOC387939, SPANXN5, CFAP68, SEC22B, PLVAP, PELO, BEST4, DAZL, LINC00482, SLBP,
POFUT4, NDST2, KIFC1, PHF3, MYO18A, CYP4F3, CYP2J2, BARX1, RBM15, LINC00243, ESRRG, SLC25A35, NUDCD3, PIGX, CNTNAP3, MAPK8, NENF, HSPA8P14, JDP2, DYDC2, IL23A, PHF2, LOC284912, C19orf81, GLIS1,
MEIOC, DCAF4L1, HIRIP3, NEUROD2, IRAG1, SMIM5, ESPN, RIOX2, SNED1, HELB, SNAP29, ATP8B1, CCDC77, ELFN2, EPHA6, IPO5, DHTKD1, SNTA1, PEMT, BOLA1, ACSF3, LIPM, CCDC170, CARHSP1, GTF2A1L,
MTHFSD, LRP1B, PRMT9, TSLIG3A, RPRD2, HNRNPA3P6, SMC5, ATOSA, C17orf75, AMMECR1, DESI1, PIP5K1B, CSN1S2AP, MYO5B, CLPP, CFDP1, LIPE, SP4, GINM1, PTPN20, CYP17A1, ARRDC2, OVGP1, ID2B, PDCD2L,
FAM169A, ORC5, GTF2H1, HYDIN, PRR35, HYLS1, PLAC9, MRAP, MBD4, POU2AF1, FMR1NB, PCSK1, DBI, BUD13, CBY3, SHOX2, TRMO, GDAP1L1, ABCB9, DTD2, EML5, OTOP1, CYP11B1, CFAP45, CRBN,
PCDHGA2, MACF1, NLRP12, DOP1A, PTPN14, RORC, ACOT2, RNF185, CCDC126, LONP1, RAX2, FSIP1, SPATA2, HNRNPCL2, AIMP2, MARCKSL1, NRM, CRTAC1, SAP30, MYOF, IL17RB, REXO1L4P, ALMS1, NEFL, RHBDF1,
SPDYE5, LINC01588, ASAH1, MARCHF11, DPP6, INSIG1, DPY19L2P1, KCMF1, MED12L, EXOC8, RPL7AP62, PLAGL2, DCAF6, AMFR, SPANXC, KLHDC8B, LINC02899, DDX21, NOL9, SMG6, GTPBP3, H3C13, EMC7, PIGZ, SDCBP,
H2AC19, KLRF1, POLR3D, FIGLA, BCO2, LOC285768, DIP2A, LINC00639, ANLN, KCNQ4, MAP3K3, DAZ1, MNAT1, ENTREP3, BSN, LOC390760, CTCFL, PDCD5, DAZ3, ABHD10, FAM167A, CFHR1, MICU3, HJV, IGLON5,
NBPF12, RASGRP4, BOLA3, QTMAN, PFDN1, ELP5, DCDC2B, SLC12A1, PTRH2, FUT7, LRRC37B, SASS6, COQ5, PCIF1, SLC4A3, DGAT2L7P, RRAD, ACADVL, COLQ, LANCL1, FKBP10, MRPS31, PRRT4, E2F4, B3GNT3,
PHLPP1, AP2M1, OXLD1, B4GALNT2, RNF2, SDCCAG8, NIN, FIBIN, FUZ, HOXD12, IGKV1OR-3, IL22RA2, SCGB3A2, CD300E, NFKBID, FAM167B, CAMKK1, EVX2, LIMS2, CBR3, RALGAPA2, MYBPH, CTIF, ALCAM, KIZ,
NR1D2, RAB25, PIGL, DDX54, PRAMEF11, PAK4, RBL1, CHIT1, PLBD1, C5orf24, MRPL30, BATF3, SHC3, PRAP1, CATSPER3, MORC4, LHX2, KRT8P11, HMGCS2, CORO1A, HEG1, NPIPA3, DDHD1, NDUFB6, GGPS1,
PIANP, SLC44A5, NRDC, GLCE, CYP4F11, GOLGA2P5, SLC22A23, METTL15, SPATA41, ATXN2, NOA1, BAZ1A, RPL35, SLC32A1, CLPSL2, PDE1C, PMCH, KIR2DL2, ALDH3B1, CCSAP, PCDH15, CHD8, FAM204A, PARN, CEP128,
C2orf66, PALMD, MMAA, POLR2L, GNPTG, ING2, MSANTD2, SPEF1, PAM16, LOC284577, DUS3L, APOBEC3G, EGR1, ABRACL, RPL18P4, P2RX1, HDHD5, BCAS4, OGG1, ITPR3, SPATA17, RPL36P8, LAPTM4B, HHLA2, PTGES3P1,
KLK3, H2AB1, FAM120C, MRPS5, SPEM2, EXD3, FAM30A, SMC2, MYL3, MAT2B, DHX32, ANKRD13D, GRAMD2B, P4HB, DPCD, PIK3CD-AS1, NUP42, CSNK2A2, SAMSN1, FAM50B, SDHA, AEBP2, CIROZ, ATP8B3, ITGB1BP1,
LOC340089, BNC1, GAB3, DENND4C, SCYL2, IQGAP2, EFHC1, GNG2, PARG, HSBP1, LINC00305, SNHG5, RPS5, SAMD7, BAAT, HES7, LUZP4, ALOX12P2, DNAJB13, AP5S1, CCDC144A, FCRL4, C1orf146, PPP1R35, AFF4
